Organism: Homo sapiens
Source: Enrichr library Azimuth 2023
Set type: marker genes of a cell type
Resource: https://azimuth.hubmapconsortium.org/

Genes (9):
AQP1, CLDN5, CLEC14A, GNG11, IGFBP7, NPDC1, PECAM1, RAMP2, VWF

Gene set: Lung V2 (HLCA)-ann Level 1-Endothelial
